Organism: Homo sapiens
Source: DisGeNET, curated associations
Class: Disease or Syndrome

Associated genes (13):
- TPO (thyroid peroxidase): score 0.90; CTD, GENOMICS_ENGLAND; 5 papers
- TSHR (thyroid stimulating hormone receptor): score 0.90; CTD, GENOMICS_ENGLAND; 2 papers
- DUOX2 (dual oxidase 2): score 0.90; CTD, GENOMICS_ENGLAND; 3 papers
- FOXE1 (forkhead box E1): score 0.70; GENOMICS_ENGLAND; 1 papers
- PAX8 (paired box 8): score 0.70; GENOMICS_ENGLAND; 1 papers
- TG (thyroglobulin): score 0.60; GENOMICS_ENGLAND; 1 papers
- IGSF1 (immunoglobulin superfamily member 1): score 0.50; CTD; 1 papers
- NKX2-1 (NK2 homeobox 1): score 0.50; GENOMICS_ENGLAND; 1 papers
- GLIS3 (GLIS family zinc finger 3): score 0.50; GENOMICS_ENGLAND; 1 papers
- TSHB (thyroid stimulating hormone subunit beta): score 0.40; GENOMICS_ENGLAND; 1 papers
- IYD (iodotyrosine deiodinase): score 0.34; GENOMICS_ENGLAND; 1 papers
- POU1F1 (POU class 1 homeobox 1): score 0.32; GENOMICS_ENGLAND; 1 papers
- CDCA8 (cell division cycle associated 8): score 0.30; GENOMICS_ENGLAND; 1 papers

Disease: Congenital Hypothyroidism
UMLS: C0010308
